# Cardiac and circulatory congenital anomalies

Organism: Homo sapiens
Source: Enrichr library PheWeb 2019
Set type: genes mapped to variants associated with a trait
Resource: http://pheweb.sph.umich.edu/

Genes (23):
- AC107021.1
- CDH10 (cadherin 10)
- CDH2 (cadherin 2)
- CLNK (cytokine dependent hematopoietic cell linker)
- DERA (deoxyribose-phosphate aldolase)
- EIF3H (eukaryotic translation initiation factor 3 subunit H)
- FAM47E (family with sequence similarity 47 member E)
- FCHSD1 (FCH and double SH3 domains 1)
- GPR75-ASB3 (GPR75-ASB3 readthrough)
- HAVCR1 (hepatitis A virus cellular receptor 1)
- HAVCR2 (hepatitis A virus cellular receptor 2)
- HBE1 (hemoglobin subunit epsilon 1)
- HBG2 (hemoglobin subunit gamma 2)
- OPCML (opioid binding protein/cell adhesion molecule like)
- PDE4DIP (phosphodiesterase 4D interacting protein)
- PDGFA (platelet derived growth factor subunit A)
- PDHA2 (pyruvate dehydrogenase E1 subunit alpha 2)
- PITPNB (phosphatidylinositol transfer protein beta)
- PLXNA2 (plexin A2)
- RELL2 (RELT like 2)
- TCF25 (TCF25 ribosome quality control complex subunit)
- TNS3 (tensin 3)
- TTC28 (tetratricopeptide repeat domain 28)
